# dendritic spine morphogenesis (GO:0060997)

Organism: Homo sapiens
Source: miEAA, GO Annotations indirect mature

microRNAs (447):
hsa-miR-6842-3p, hsa-miR-7-5p, hsa-miR-377-3p, hsa-miR-518c-3p, hsa-miR-593-3p, hsa-miR-29b-3p, hsa-miR-1273h-5p, hsa-miR-128-1-5p, hsa-miR-6077, hsa-miR-1250-3p, hsa-miR-4292, hsa-miR-548x-5p, hsa-miR-664b-3p, hsa-miR-4799-3p, hsa-miR-378a-5p, hsa-miR-222-3p, hsa-miR-561-3p, hsa-miR-4668-5p, hsa-miR-7853-5p, hsa-miR-4753-5p, hsa-miR-579-3p, hsa-miR-149-3p, hsa-miR-449b-3p, hsa-miR-6744-3p, hsa-miR-3689c,
hsa-miR-3183, hsa-miR-18a-5p, hsa-miR-122b-3p, hsa-miR-548e-5p, hsa-miR-4659b-3p, hsa-miR-29c-3p, hsa-miR-607, hsa-miR-4736, hsa-miR-1287-5p, hsa-miR-129-2-3p, hsa-miR-106b-3p, hsa-miR-6890-5p, hsa-miR-329-5p, hsa-miR-4638-5p, hsa-miR-323a-3p, hsa-miR-6779-5p, hsa-miR-548as-3p, hsa-miR-652-5p, hsa-miR-4658, hsa-miR-4645-5p, hsa-miR-125a-3p, hsa-miR-299-3p, hsa-miR-135a-5p, hsa-miR-6819-3p, hsa-miR-513b-5p,
hsa-miR-4698, hsa-miR-8063, hsa-miR-3195, hsa-miR-302a-3p, hsa-miR-4469, hsa-miR-1914-3p, hsa-miR-25-3p, hsa-miR-590-3p, hsa-miR-718, hsa-miR-19a-3p, hsa-miR-4457, hsa-miR-548ac, hsa-miR-582-5p, hsa-miR-301a-5p, hsa-miR-8072, hsa-miR-3681-3p, hsa-miR-125b-2-3p, hsa-miR-889-5p, hsa-miR-4287, hsa-let-7f-1-3p, hsa-miR-133a-3p, hsa-miR-132-3p, hsa-miR-224-5p, hsa-miR-3170, hsa-miR-20b-5p,
hsa-miR-638, hsa-miR-4735-5p, hsa-miR-202-3p, hsa-let-7a-5p, hsa-miR-4684-5p, hsa-miR-519c-3p, hsa-miR-6758-3p, hsa-miR-6764-3p, hsa-miR-526b-5p, hsa-miR-103a-3p, hsa-miR-6873-3p, hsa-miR-148a-3p, hsa-miR-3141, hsa-miR-551b-5p, hsa-miR-4458, hsa-miR-1237-3p, hsa-miR-5693, hsa-miR-5696, hsa-miR-128-3p, hsa-miR-494-3p, hsa-miR-4279, hsa-miR-182-5p, hsa-miR-3688-5p, hsa-miR-548h-3p, hsa-miR-7704,
hsa-miR-5011-5p, hsa-miR-6738-5p, hsa-miR-486-5p, hsa-miR-6741-3p, hsa-miR-3941, hsa-miR-4714-5p, hsa-miR-193a-3p, hsa-miR-27a-3p, hsa-miR-622, hsa-miR-4308, hsa-miR-137-3p, hsa-miR-6845-3p, hsa-miR-527, hsa-miR-518a-5p, hsa-miR-4768-5p, hsa-miR-4650-3p, hsa-miR-4697-3p, hsa-miR-130b-3p, hsa-miR-152-3p, hsa-miR-6817-3p, hsa-miR-7106-5p, hsa-miR-425-5p, hsa-miR-572, hsa-miR-492, hsa-miR-6769b-3p,
hsa-miR-6875-3p, hsa-miR-1178-3p, hsa-miR-193b-3p, hsa-miR-497-5p, hsa-let-7b-3p, hsa-miR-1307-3p, hsa-miR-4505, hsa-miR-3665, hsa-miR-181b-5p, hsa-miR-128-2-5p, hsa-miR-4467, hsa-miR-3529-5p, hsa-miR-93-5p, hsa-miR-4743-5p, hsa-miR-1185-1-3p, hsa-miR-6826-5p, hsa-miR-891b, hsa-miR-4713-5p, hsa-let-7b-5p, hsa-miR-2116-3p, hsa-miR-1193, hsa-miR-181a-5p, hsa-miR-7856-5p, hsa-miR-7150, hsa-miR-34a-3p,
hsa-miR-142-5p, hsa-let-7a-3p, hsa-miR-3163, hsa-miR-3613-3p, hsa-let-7e-5p, hsa-miR-30c-5p, hsa-miR-6731-5p, hsa-miR-4657, hsa-miR-4500, hsa-miR-4678, hsa-miR-20a-5p, hsa-miR-26a-5p, hsa-miR-193b-5p, hsa-miR-627-3p, hsa-miR-3652, hsa-miR-4757-5p, hsa-miR-129-1-3p, hsa-miR-1249-5p, hsa-miR-2276-3p, hsa-let-7f-2-3p, hsa-miR-548c-3p, hsa-miR-34c-5p, hsa-miR-330-5p, hsa-miR-4328, hsa-miR-6074,
hsa-miR-891a-3p, hsa-miR-6895-3p, hsa-miR-4762-5p, hsa-miR-514a-5p, hsa-miR-98-5p, hsa-miR-3658, hsa-miR-26a-2-3p, hsa-miR-676-5p, hsa-miR-630, hsa-miR-216b-3p, hsa-miR-3194-5p, hsa-miR-603, hsa-miR-2467-5p, hsa-miR-4673, hsa-miR-2392, hsa-miR-6855-5p, hsa-miR-3960, hsa-miR-608, hsa-miR-106a-5p, hsa-miR-134-3p, hsa-miR-6833-3p, hsa-miR-4695-3p, hsa-miR-326, hsa-miR-3689a-3p, hsa-miR-23a-3p,
hsa-miR-302c-5p, hsa-miR-6799-5p, hsa-miR-17-5p, hsa-miR-3124-3p, hsa-miR-6780a-5p, hsa-miR-32-5p, hsa-let-7f-5p, hsa-miR-200c-5p, hsa-miR-548bb-3p, hsa-miR-10a-5p, hsa-miR-548au-3p, hsa-miR-141-3p, hsa-let-7c-5p, hsa-miR-1185-2-3p, hsa-miR-6785-5p, hsa-miR-3689b-3p, hsa-miR-140-3p, hsa-miR-382-5p, hsa-miR-6790-5p, hsa-miR-3914, hsa-miR-548av-3p, hsa-miR-6746-5p, hsa-miR-23b-3p, hsa-miR-532-3p, hsa-miR-6778-3p,
hsa-miR-3191-5p, hsa-miR-506-3p, hsa-miR-190a-3p, hsa-miR-3666, hsa-miR-214-3p, hsa-miR-216a-5p, hsa-miR-3161, hsa-miR-221-3p, hsa-miR-5194, hsa-miR-2278, hsa-miR-454-3p, hsa-miR-155-5p, hsa-miR-362-3p, hsa-miR-6824-3p, hsa-miR-142-3p, hsa-miR-4435, hsa-miR-1252-3p, hsa-miR-7110-3p, hsa-miR-195-5p, hsa-miR-363-3p, hsa-miR-548z, hsa-miR-4528, hsa-miR-376a-5p, hsa-miR-550b-3p, hsa-miR-4728-5p,
hsa-miR-125a-5p, hsa-miR-3144-3p, hsa-miR-1277-5p, hsa-miR-6832-5p, hsa-miR-101-3p, hsa-miR-204-5p, hsa-miR-3934-5p, hsa-miR-4722-5p, hsa-miR-4789-5p, hsa-miR-4485-5p, hsa-miR-10b-5p, hsa-miR-370-5p, hsa-miR-9500, hsa-miR-494-5p, hsa-miR-8085, hsa-miR-520h, hsa-miR-200a-5p, hsa-let-7g-5p, hsa-miR-1204, hsa-miR-19b-3p, hsa-miR-3659, hsa-miR-29a-3p, hsa-miR-367-3p, hsa-miR-133b, hsa-let-7i-5p,
hsa-miR-548aj-5p, hsa-miR-6858-3p, hsa-miR-4786-5p, hsa-miR-130a-5p, hsa-miR-3671, hsa-miR-8485, hsa-miR-548p, hsa-miR-143-5p, hsa-miR-106b-5p, hsa-miR-3944-5p, hsa-miR-6734-5p, hsa-miR-190b-5p, hsa-miR-4720-5p, hsa-miR-3074-3p, hsa-miR-5093, hsa-miR-6814-5p, hsa-miR-106a-3p, hsa-miR-218-5p, hsa-let-7d-5p, hsa-miR-4740-5p, hsa-miR-548f-5p, hsa-miR-7114-5p, hsa-miR-1248, hsa-miR-519a-3p, hsa-miR-4272,
hsa-miR-1-3p, hsa-miR-124-3p, hsa-miR-1179, hsa-miR-449b-5p, hsa-miR-520d-5p, hsa-miR-7113-3p, hsa-miR-1233-5p, hsa-miR-3149, hsa-miR-17-3p, hsa-miR-7109-3p, hsa-miR-6883-5p, hsa-miR-6818-3p, hsa-miR-518c-5p, hsa-miR-4781-3p, hsa-miR-3201, hsa-miR-423-5p, hsa-miR-519d-3p, hsa-miR-217-5p, hsa-miR-3916, hsa-miR-3646, hsa-miR-5588-5p, hsa-miR-200a-3p, hsa-miR-7106-3p, hsa-miR-4491, hsa-miR-429,
hsa-miR-150-5p, hsa-miR-8074, hsa-miR-6781-5p, hsa-miR-449a, hsa-miR-1256, hsa-miR-6124, hsa-miR-4779, hsa-miR-4653-3p, hsa-miR-5681b, hsa-miR-1281, hsa-miR-144-3p, hsa-miR-6868-3p, hsa-miR-1207-3p, hsa-miR-4465, hsa-miR-3664-5p, hsa-miR-4791, hsa-miR-335-5p, hsa-miR-4451, hsa-miR-7-2-3p, hsa-miR-548aw, hsa-miR-130a-3p, hsa-miR-6859-5p, hsa-miR-329-3p, hsa-miR-153-3p, hsa-miR-574-5p,
hsa-miR-30b-3p, hsa-miR-3128, hsa-miR-223-3p, hsa-miR-4295, hsa-miR-411-5p, hsa-miR-92a-2-5p, hsa-miR-4691-3p, hsa-miR-873-5p, hsa-miR-4723-3p, hsa-miR-21-5p, hsa-miR-148b-3p, hsa-miR-26a-1-3p, hsa-miR-27b-3p, hsa-miR-548d-3p, hsa-miR-524-5p, hsa-miR-664a-3p, hsa-miR-4496, hsa-miR-105-5p, hsa-miR-22-3p, hsa-miR-657, hsa-miR-4775, hsa-miR-297, hsa-miR-6512-5p, hsa-miR-3169, hsa-miR-223-5p,
hsa-miR-5683, hsa-miR-455-5p, hsa-miR-543, hsa-miR-181c-5p, hsa-miR-765, hsa-miR-26b-5p, hsa-miR-552-5p, hsa-miR-5697, hsa-miR-495-3p, hsa-miR-548g-5p, hsa-miR-3157-5p, hsa-miR-552-3p, hsa-miR-92a-1-5p, hsa-miR-4659a-3p, hsa-miR-6867-3p, hsa-miR-586, hsa-miR-1468-3p, hsa-miR-93-3p, hsa-miR-301b-3p, hsa-miR-6877-3p, hsa-miR-330-3p, hsa-miR-375-3p, hsa-miR-185-5p, hsa-miR-200c-3p, hsa-miR-6504-3p,
hsa-miR-6791-5p, hsa-miR-21-3p, hsa-miR-1297, hsa-miR-567, hsa-miR-5688, hsa-miR-7151-3p, hsa-miR-20a-3p, hsa-miR-301a-3p, hsa-miR-4430, hsa-miR-615-5p, hsa-miR-98-3p, hsa-miR-92b-3p, hsa-miR-216a-3p, hsa-miR-769-5p, hsa-miR-155-3p, hsa-miR-132-5p, hsa-miR-92a-3p, hsa-miR-135b-5p, hsa-miR-34a-5p, hsa-miR-519b-3p, hsa-miR-205-5p, hsa-miR-744-3p, hsa-miR-578, hsa-miR-7-1-3p, hsa-miR-379-5p,
hsa-miR-3184-5p, hsa-miR-484, hsa-miR-3125, hsa-miR-4685-3p, hsa-miR-29a-5p, hsa-miR-320a-3p, hsa-miR-6778-5p, hsa-miR-526b-3p, hsa-miR-107, hsa-miR-4668-3p, hsa-miR-5787, hsa-miR-520g-3p, hsa-miR-583, hsa-miR-450b-5p, hsa-miR-6868-5p, hsa-miR-6797-5p, hsa-miR-153-5p, hsa-miR-1286, hsa-miR-877-5p, hsa-miR-6742-5p, hsa-miR-342-3p, hsa-miR-548at-5p
